Gene list: Droperidol
Species: Homo sapiens
Database: Harmonizome dataset CTD Gene-Chemical Interactions
Description: An organofluorine compound that is haloperidol in which the hydroxy group has been eliminated with the introduction of a double bond in the piperidine ring, and the 4-chlorophenyl group has been replaced by a benzimidazol-2-on-1-yl group. It is used in the management of chemotherapy-induced nausea and vomiting, and in conjunction with an opioid analgesic such as fentanyl to maintain the patient in a calm state of neuroleptanalgesia with indifference to surroundings but still able to cooperate with the surgeon. (Chemical Entities of Biological Interest Ontology, CHEBI_4717)
Link: http://ctdbase.org/detail.go?type=chem&acc=D004329
Set type: chemical
Association: gene-chemical associations by manual literature curation
Measurement: association by literature curation

Genes (2):
- SLC22A2 (solute carrier family 22 member 2)
- KCNH2 (potassium voltage-gated channel subfamily H member 2)
